# TG(18:2(9Z,12Z)/18:3(9Z,12Z,15Z)/18:4(6Z,9Z,12Z,15Z))

Organism: Homo sapiens
Source: Harmonizome dataset HMDB Metabolites of Enzymes
Set type: metabolite
Association: protein-metabolite associations by manual literature curation
Measurement: association by literature curation

Genes (34):
APOA1, APOA4, APOA5, APOB, APOC3, APOE, CD36, CEL, CES1, CETP, CPT1A, CPT1B, CPT2, DGAT1, DGAT2, LIPA, LIPC, LIPE, LIPF, LIPG, LPL, MGLL, MOGAT1, MOGAT2, MOGAT3,
MTTP, P4HB, PLB1, PNLIP, PNLIPRP1, PNLIPRP2, PNPLA3, PNPLA4, SLC27A1

Link: http://www.hmdb.ca/metabolites/HMDB52750
